# PHF21A (PHD finger protein 21A)

Organism: Homo sapiens
Source: ChEA3 tissue library, adipose
Content: genes co-expressed with the factor in samples of this tissue

Co-expressed genes (300):
NCOA6, GATAD2B, SRRM1, GPATCH8, RNF214, SCAF4, SETD5, PHACTR4, NUP214, MPHOSPH8, SIN3A, KAT6B, NHSL2, YLPM1, TJP1, KMT2E, MLLT10, R3HDM1, PRDM2, RUNX1T1, ZHX2, ZC3H13, EP300, PRRC2C, MEF2D,
SP2, SRRM2, KMT2A, PHF12, ERC1, MAML3, ABI2, MED14, NIPBL, ATXN2, NSRP1, DYNC2I1, KANSL1, COPS7B, SPEN, NCOA1, RERE, MED12, CREBBP, SYNRG, WIPF2, CNOT4, SLC4A5, KLF7, WNK1,
MTCL2, DCAF5, EMSY, BOD1L1, HYPK, IFT54, NCBP3, POGZ, TCF7L2, SRCAP, RBM25, CLASP1, POM121C, KDM3B, RTF1, SMG7, BPTF, ZNF384, MRNIP, KDM2A, DDX46, CBFA2T2, RP11-325O24.5, SMARCA2, ZNF142,
RSF1, GABPB2, ZFP36L1, PUM1, TUT4, CLIP1, BRD10, ARID1A, CSNK2A2, BCL9, CECR2, WASF2, PARP6, TPR, AFF1, FAM193A, RP11-157G21.2, SAP130, NRIP2, CYP4V2, SEC24B, KANSL3, ZMIZ1, KAT6A, PROSER1,
TAF3, ZNF7, FBXL20, NFIC, PPP1R13B, BAZ2A, GOLGB1, GARRE1, CDC42BPA, ATF7, UBN2, PIAS1, ANKHD1-EIF4EBP3, ZNF532, KMT2D, ELMO1, EPB41L4A, SPIN2A, RBM28, BLOC1S6, ZC3H14, POM121, RP11-274B21.1, ABCC9, PATL1,
MBD5, NHS, RBBP6, SFSWAP, KIAA1328, PCM1, ARHGEF10, WAC, PPFIBP2, IGSF10, SEPTIN7P2, LUC7L, MAML2, PTPN3, TNRC6C, PEAK1, TNRC6A, FAM117B, SCAPER, KLHL6, ADAMTSL3, PHF2, SERPING1, SPDYE16, ADCYAP1R1,
STXBP1, BICRAL, ZNF789, ATXN3, ANKRD36B, APOD, RNF115, PNN, YPEL1, CEP112, ZFHX4, OSBPL2, SMARCC2, FOXP1, NSD3, BRD4, CFLAR, ARID4A, TBC1D8B, AL023875.1, ARHGEF9, NEXMIF, PHF8, FAM241A, ZNF366,
NOL4L, NUCLEOLIN, PSG2, ARHGAP17, GAB2, GGA2, WDFY2, C2CD3, MIPOL1, PRR3, HIF3A, GFOD2, ZNF791, MRTFB, FBXL7, RILPL1, ANKRD11, GIT2, NBPF9, TMEM106A, USP48, CHD6, GON4L, SLC24A4, PCDH1,
ITSN1, CNOT3, FAM120B, PKP4, ARNT, ZNF609, CLNK, SHROOM4, RBMS2, PPP1R3E, TMEM45A, USP4, RPAP2, GMEB1, BRWD3, PABIR3, ERICH1, HNRNPUL1, TENT4A, TMEM131, PTCHD1, WFDC1, CCL28, CWF19L2, SEMA6A,
SYTL2, TCEANC2, EP400P1, XPO7, CYP21A2, RALGAPB, FCHSD2, MLXIP, SCAND2P, NPIPB4, MYCBPAP, STARD9, PAXIP1, MARF1, ODF2L, FAM228B, POU2F1, SH3KBP1, PHF3, ATXN7, ARHGAP26, HEMK1, RASEF, ZFC3H1, ZC3H12D,
ASTN2, ZEB1, VEZF1, ATXN7L1, LRRK1, RP11-162G10.1, BAZ2B, ZFPM2, NCOA7, MYO5C, KCNC4, MDM4, GGA3, RNF38, XRCC1, PTK2, DBF4B, PER3, HELB, STAG3L3, LTO1, ZKSCAN3, CASP10, PLCB4, MAP4,
RP11-468E2.4, RFX7, ZNF431, LAS1L, AFF3, HIVEP1, MOB3B, ZNF554, ATN1, ZNF585B, ACKR2, HECTD4, TBP, YTHDC1, PGM5P2, SP1, OLA1P3, RBPMS, KIAA1671, NCKAP5, SOX5, SULT1B1, KCNJ6, GNAO1, CNOT2
